P53 C TREMINAL ALTERED DATASET 7KR VS WT
Homo sapiens, Enrichr library Enrichr Users Contributed Lists 2020

Set type: gene lists contributed by users
Resource: https://maayanlab.cloud/Enrichr

Genes (902):
AAK1 ABCF2 ABCF2-H2BK1 ABHD15 ABLIM3 ABTB1 ACBD3 ACER2 ACO2 ACOT8 ACVR2B ADAM10 ADAM9 ADAMTS2 ADAT1 ADH7 ADNP2 ADPGK ADRM1 AFF1 AFM AGO4 AGTPBP1 AHCYL2 AKAP10
AKAP11 ALDH3A2 ALG10 ALG10B ALG6 ALPL AMOT ANGPTL4 ANGPTL8 ANKRD10 ANKRD13C ANKRD27 ANKRD54 ANKRD9 ANKS3 ANTXR2 AP1AR AP3M1 AP3S1 AP5M1 APCS APEX2 APMAP APPL1 ARB2A
ARF1 ARF4 ARFGAP3 ARHGEF3 ARHGEF37 ARID5B ARL6 ARMC9 ARRB1 ARRDC2 ARRDC3 ARV1 ASAP1 ASPSCR1 ATF3 ATG14 ATL2 ATL3 ATP11A ATP11C ATP2A2 ATXN1 AURKA AZI2 B3GALT6
B4GALNT1 B4GALT7 BACE1 BACH1 BAG3 BAIAP2L1 BANP BAZ2B BBC3 BCL2L1 BCL2L2 BCLAF1 BICRA BIRC2 BMP2K BRF1 BRPF3 BSDC1 BTF3 BTG2 C4A C4B C4B_2 CAB39 CAMSAP1
CARMIL1 CARS2 CBLB CCBE1 CCDC141 CCDC82 CCDC93 CCL2 CCND1 CCND3 CCNG2 CD36 CD38 CD86 CDC25A CDC42BPA CDC42EP5 CDC45 CDC73 CDCA3 CDK1 CDKN1A CDKN1C CDR2L CEBPD
CELSR1 CEP104 CEP44 CES4A CETN3 CHAC1 CHCHD1 CHD6 CHFR CHMP1B CHMP2B CHORDC1 CIB2 CIDEB CIDEC CIPC CISD3 CITED2 CKS1B CLN6 CLN8 CNNM4 CNOT11 CNST CNTRL
COG3 COL13A1 COPZ2 COQ3 COX5A CPEB2 CPSF6 CREB1 CREB3L2 CREM CRNKL1 CRTAP CSE1L CSNK1G1 CSNK1G3 CSPP1 CSRNP1 CTF1 CTNNB1 CTTN CUL4A CUL5 CUX1 CXCL1 CXCL10
CXCL2 CXCL3 CYB561 CYP17A1 CYP20A1 CYS1 CYSTM1 DALRD3 DCAF1 DCAF17 DCLRE1B DCP1A DCT DCUN1D4 DDIT4 DDX19A DDX31 DENND4A DET1 DHX32 DHX9 DIS3 DIS3L DLD DLG1
DLST DNA2 DNAJB11 DNAJB9 DNAJC10 DNAJC12 DNAJC28 DNAJC5 DNMT1 DNMT3A DNTT DNTTIP2 DOT1L DTD1 DUS2 DUSP5 DYSF EDEM3 EED EFHD2 EGLN3 EGR1 EHHADH EIF2AK3 EIF2B4
EIF4ENIF1 ENHO ENO1 ENPEP ENTPD1 EPC1 EPHA2 EPHB4 ERCC4 ERCC6L2 ERCC8 ESS2 ETFDH EXOC4 FABP4 FABP5 FABP5P3 FAHD2A FAHD2B FAM193B FAM241A FAM241B FAM43A FASTKD3 FBLN2
FBXO22 FBXO25 FBXO31 FBXO4 FCHO2 FDPS FGD5 FGD6 FGF21 FICD FIP1L1 FKBP5 FOXK2 FOXQ1 FRYL FYRD1 FZD1 GALK2 GAREM1 GAS7 GATM GDE1 GDF15 GEMIN2 GIN1
GINM1 GJA4 GLCE GLIS2 GLTP GNAT1 GNE GNG5 GNG5B GOLGA1 GOLGA4 GOLPH3L GOPC GPAT3 GPBP1 GPC6 GPD2 GPR157 GPR19 GPT2 GPX4 GRPEL2 GRWD1 GSAP GSKIP
GSPT1 GSTM3 GTF2A1 GTF2H1 GTF3C1 GUCY1B1 GUSB HAPLN4 HDAC6 HDC HECTD1 HEG1 HERPUD1 HES1 HEXIM1 HILPDA HIP1 HIP1R HMBOX1 HMGA1 HMOX2 HNRNPH1 HNRNPH3 HNRNPK HNRNPLL
HNRNPR HNRNPUL2 HOOK1 HPS5 HS3ST3B1 HS3ST6 HS6ST1 HSD17B4 HSDL2 HSPA1B HSPB1 ICAM2 ID1 IDE IDH3A IDS IER5 IFRD1 IFT122 IFT25 IFT54 IGFBP1 IL1R1 ILF2 IMPDH2
INO80 INPP5D INPPL1 INSC INTS13 IPMK IPPK IQCC IRF2BPL ISCU ITGAL ITPKA ITPR1 ITSN2 IVNS1ABP JMJD4 JUNB KANK3 KANSL1 KBTBD2 KBTBD7 KCP KCTD13 KCTD21 KCTD5
KDM1A KDM1B KHDRBS1 KHDRBS3 KIT KLF10 KLF11 KLF15 KLHL18 KLHL21 KNOP1 KPNA2 KRAS KRR1 KRT8 LACC1 LAMB3 LARS2 LBHD1 LCOR LDHA LEPROT LHPP LIMK2 LIMS2
LIPG LMBR1L LMTK2 LPAR6 LPIN1 LPIN2 LRIG1 LRIT1 LRRC40 LRRC59 LSM3 LURAP1L LUZP1 LYAR LYVE1 LZIC MAFF MAFG MAGEH1 MAGI1 MAGOH MAN1C1 MAP2K5 MAP3K5 MAPT
MAST3 MCAM MED10 MED17 MED18 MEF2A MEIS1 MEMO1 METRNL METTL16 METTL5 METTL9 MFSD2A MFSD6 MFSD8 MID2 MINPP1 MIS18A MKNK1 MLKL MLLT1 MMP15 MOB3C MORC3 MORF4L2
MOSPD2 MPZL3 MRPL23 MSANTD2 MSR1 MTHFR MTMR1 MTMR3 MYCL MYCLP1 MYO7A MZT1 N4BP1 NAB2 NABP1 NARF NARS2 NAT10 NCEH1 NDC1 NEAT1 NFXL1 NGLY1 NIPSNAP3A NIPSNAP3B
NLRP12 NMRAL1 NMT2 NNMT NOC4L NOP2 NOS3 NOTCH3 NPDC1 NPTN NR0B2 NRG4 NSA2 NSMCE3 NT5DC2 NT5E NUBPL NUDCD1 NUDCD3 NUDT21 NUMB NUP188 ODC1 OLIG1 OSBP
OSBPL9 OST4 OTUD4 P4HA1 P4HA2 PACSIN2 PAFAH1B2 PAK4 PAXIP1 PCDH12 PDCD7 PDE12 PDE4C PDE8A PDLIM5 PER1 PERP PEX11A PEX2 PEX7 PFKFB1 PFKFB3 PGAM1 PGAM4 PGD
PGK1 PHF3 PHKB PHLDA1 PHLPP1 PHTF2 PI4K2B PICALM PIGL PISD PITRM1 PLAGL2 PLCB1 PLD1 PLEKHA3 PLEKHA7 PLEKHF1 PLG PLIN5 PLK2 PLXND1 PNPT1 POC5 PODXL POLD2
POLE4 POLG POLR2J POLR2J2 POLR2J3 POMGNT2 PPARA PPARGC1A PPARGC1B PPAT PPFIBP1 PPM1K PPP1R14B PPP1R16B PPP1R18 PPP2R5C PPP2R5E PPP4R3A PRDM2 PRELID1 PREP PRG4 PRKD2 PROSER1 PRR16
PRUNE1 PSAP PSAT1 PSD3 PSMB5 PSMB7 PSTK PTBP1 PTCH1 PTDSS2 PTGDS PTGR2 PTPN23 PUSL1 PYGM QPCT QSOX1 R3HDM1 RAB1A RAB1B RAB1C RAB23 RAB5A RAC1 RAD21
RAD51B RAD54L2 RALB RANBP9 RAPGEF2 RAPGEF3 RAPGEF4 RAPGEF5 RASA2 RASA4 RASA4B RASD1 RASL11B RBM15 RBM18 RBM27 RBM43 RBM48 RBSN RC3H1 RC3H2 RCC1L RCOR3 RELA RELN
RERE RETREG1 RFFL RGS16 RHBDD2 RHOBTB1 RHOQ RIC1 RIC8A RINT1 RIOX1 RIPK2 RMC1 RMDN3 RNASEH2B RNF126 RNF167 RNF169 RNF214 RNF26 RNF31 RNF38 RNFT1 ROCK2 RPA3
RPL15 RPL30 RPL35A RRM2 RRP8 RSL24D1 RTEL1 RUNDC3A RUSC2 RWDD1 SAA1 SAA2 SAA4 SALL1 SARS2 SCAPER SCARF1 SCRIB SDAD1 SDC3 SDHAF3 SDS SEC22C SEC23A SEC24C
SEC61A1 SELENOH SERF2 SERINC5 SERPINA7 SERPINE1 SERPINE2 SERTAD3 SETD1B SETDB2 SETMAR SGSM2 SHANK3 SHARPIN SHB SHE SHLD2 SHPRH SHQ1 SLC15A5 SLC16A10 SLC18A1 SLC1A2 SLC20A1 SLC23A2
SLC25A13 SLC25A22 SLC25A32 SLC25A33 SLC25A34 SLC25A45 SLC26A11 SLC27A1 SLC30A4 SLC30A5 SLC35A2 SLC37A4 SLC39A6 SLC41A3 SLC45A4 SLC4A7 SLC6A8 SLC71A2 SLC7A2 SLC8B1 SLC9A1 SLC9D1 SLX4 SMAP1 SMCHD1
SMG6 SMG8 SMIM1 SMPD2 SNIP1 SNRPC SNU13 SNX14 SNX15 SNX2 SNX27 SNX4 SOAT2 SOCS3 SOCS4 SOD3 SOWAHB SOX18 SPARC SPAST SPATA2 SPATS2 SPCS3 SPRY4 SPTSSA
SPTY2D1 SRBD1 SRSF10 SRSF7 SSU72 ST3GAL5 STAB1 STAB2 STAT5A STRAP STT3A STXBP6 SUCO SUMF1 SUOX SUPV3L1 SUSD6 SVIP SYAP1 SYVN1 TACC2 TAF2 TAF5L TBC1D10B TBC1D13
TBC1D25 TBC1D8 TBCD TCP1 TDRD3 TDRD7 TDRP TECPR1 TEDC2 TELO2 TENT4A TENT5C TEX10 TEX30 TFDP2 TFE3 TFF3 TGDS TGFA TGFB1I1 TGFBI THAP7 THEM4 TICAM1 TJP1
TLE4 TLN2 TLNRD1 TMC6 TMC7 TMED1 TMED7 TMED7-TICAM2 TMEM102 TMEM120A TMEM131 TMEM168 TMEM243 TMEM38B TMEM39A TMEM68 TMEM69 TMEM80 TNFAIP3 TNFRSF19 TNIP1 TNS1 TOR4A TOX TPGS2
TPK1 TPM2 TPP2 TRAF2 TRAPPC13 TRIB1 TRIB3 TRIM21 TRIM39 TRMT11 TSC22D2 TSEN2 TSFM TSKU TSLIG3A TSPAN17 TSPAN31 TSPAN4 TSPAN7 TTC5 TTC7B TTF2 TTPAL TUBB4B TXNDC11
TXNIP UAP1 UBA5 UBA6 UBE2D1 UBE2G2 UBE2W UBOX5 UCP2 UGDH UHRF2 UNC119B UNC13B UNG UQCRC2 URB1 USP1 USP14 USP2 USP42 USP48 USPL1 UTP20 VASN VCF1
VEZT VIRMA VPS26A VPS4B VPS52 WARS2 WBP11 WIPF1 XAF1 XPOT XRCC4 XRCC5 XRCC6 YAF2 YWHAH ZBED5 ZBTB11 ZBTB24 ZBTB34 ZBTB39 ZC3H14 ZC3H7A ZCCHC8 ZDHHC21 ZFAND4
ZSCAN22 ZSWIM4
